Oryza longistaminata: curated Gene Ontology annotations
Source: UniProt-GOA
Evidence codes: ISS sequence or structural similarity

plastid (cellular component, GO:0009536)
- matK (Maturase): located in, ISS PMID:10588717
